Organism: Homo sapiens
Source: miEAA, miRPathDB KEGG mature

microRNAs (68):
hsa-let-7c-5p hsa-let-7f-5p hsa-let-7g-5p hsa-let-7i-5p hsa-miR-101-3p hsa-miR-1181 hsa-miR-1183 hsa-miR-124-3p hsa-miR-125a-5p hsa-miR-125b-5p hsa-miR-126-3p hsa-miR-1277-3p hsa-miR-133b hsa-miR-135a-5p hsa-miR-135b-5p hsa-miR-138-5p hsa-miR-140-5p hsa-miR-146a-5p hsa-miR-151a-5p hsa-miR-155-5p hsa-miR-15b-5p hsa-miR-184 hsa-miR-194-5p hsa-miR-198 hsa-miR-19a-3p
hsa-miR-203a-3p hsa-miR-21-5p hsa-miR-223-3p hsa-miR-29a-3p hsa-miR-29b-1-5p hsa-miR-29b-3p hsa-miR-30c-5p hsa-miR-3173-3p hsa-miR-340-5p hsa-miR-346 hsa-miR-34a-5p hsa-miR-3619-3p hsa-miR-365a-3p hsa-miR-381-5p hsa-miR-3919 hsa-miR-424-5p hsa-miR-4275 hsa-miR-448 hsa-miR-451a hsa-miR-4524a-5p hsa-miR-4524b-5p hsa-miR-4632-3p hsa-miR-4643 hsa-miR-4715-5p hsa-miR-4720-3p
hsa-miR-4789-3p hsa-miR-4789-5p hsa-miR-4804-3p hsa-miR-4804-5p hsa-miR-497-5p hsa-miR-503-3p hsa-miR-503-5p hsa-miR-5586-3p hsa-miR-603 hsa-miR-664b-5p hsa-miR-6720-3p hsa-miR-6770-3p hsa-miR-6816-3p hsa-miR-6891-5p hsa-miR-7-5p hsa-miR-708-5p hsa-miR-891b hsa-miR-98-5p

microRNA set: Jak-STAT signaling pathway
